# RYK (receptor like tyrosine kinase)

Organism: Homo sapiens
Source: KEA3, ARCHS4.coexp library
Content: genes co-expressed with the kinase across public RNA-seq samples

Co-expressed genes (300):
ABL1, ACACA, ACLY, ACTN1, ACTN4, ADAM9, ADAMTS12, ADGRA3, ADGRL2, AHCTF1, AHCY, AJUBA, AMMECR1LP1, AMOTL1, AMOTL2, ANLN, ANO6, ANTXR1, ARFGEF1, ARHGAP11A, ARHGAP29, ASCC3, ASPH, ATMIN, ATP13A3,
BCCIP, BLTP2, BNC1, BPNT2, CALD1, CALU, CANX, CAPRIN1, CAV1, CAVIN1, CCDC6, CD2AP, CDC42BPB, CEP55, CHD4, CHST3, CICP2, CKAP4, CKAP5, CLIC4, CLMP, CLTC, CNOT1, CNOT12, COL12A1,
COL4A2, COL4A5, COL5A2, CPD, CRIM1, CRTAP, CSDE1, CSE1L, CTNNA1, CTNNB1, CTNND1, DAG1, DDB1, DDR2, DDX21, DDX42, DEPDC1, DESI2, DLG1, DNAJC13, DOCK1, DPY19L1, DSG2, ECPAS, ECT2,
EEF1A1, EIF2AK4, EIF3A, EIF3B, EIF3E, EIF4B, EIF4G1, EPHA2, EPHB4, ESRP1, ETF1, EVC, EXT1, EXT2, FAM120A, FAM20B, FAT1, FBN1, FERMT2, FKBP10, FKBP9, FLNA, FLNB, FN1, FNDC3B,
FRAS1, FRMD6, FSTL1, FXR1, FZD6, FZD7, G3BP1, GALNT1, GANAB, GCN1, GNG12, GNPNAT1, GPR107, GPR176, GPX8, GTF3C1, GTF3C4, HACD2, HDGF, HDLBP, HEATR1, HECTD1, HEG1, HNRNPU, HSP90B1,
HSPD1, IARS2, ICMT, IGF2BP2, IGF2BP3, IL6ST, IPO5, IPO7, IRS1, ITGA2, ITGA6, ITGAV, ITGB1, ITGB5, ITPRID2, JPT2, JRKL, KCTD3, KDM1A, KIF13A, KIF5B, KIRREL1, KPNA4, KPNB1, KTN1,
LAMB1, LAMB2, LAMC1, LAPTM4B, LARP1, LGR4, LIMA1, LMAN1, LMNB2, LRPPRC, LRRC59, MDN1, MIB1, MLEC, MPZL1, MTFR1, MTOR, MYO1B, MYO1C, MYOF, NAA50, NACC1, NCKAP1, NDC1, NDST1,
NEK7, NFE2L1, NIBAN2, NOTCH2, NPM1, NUCKS1, NUFIP2, NUP205, OCRL, OPA1, OR14A16, OR7E104P, OR7E46P, OSMR, PAGE3, PANK3, PARD3, PARVA, PAWR, PCNAP1, PDIA4, PDS5A, PHLDB2, PIK3C2A, PIP5K1A,
PLCB3, PLOD2, POFUT1, PPFIBP1, PPP4R2, PRKCI, PRKDC, PTAR1, PTGFRN, PTK7, PTPN11, PTPN13, PTPN14, PTPRF, PTPRK, PXDN, QSER1, RAB23, RACGAP1, RAD21, RAD23B, RAI14, RANBP2, RASSF8, RCC2,
RCN1, ROCK2, RPL12, RRAS2, RRBP1, SEC61A1, SEMA3C, SEPTIN10, SEPTIN2, SERBP1, SERPINH1, SETD7, SFPQ, SH3BP4, SH3D19, SHC1, SLC16A1, SLC25A24, SLC38A2, SLC39A7, SLCO6A1, SLK, SNX12, SNX33, SP1,
SPATA31D1, SPMIP10, SRSF1, SSR3, SSRP1, STRN, STT3B, SYDE1, SYNCRIP, TANC1, TARS1, TCF20, TEAD1, TEAD2, TEAD3, TJP1, TM9SF3, TNPO1, TOMM20, TOMM70, TPM4, TPX2, TRAM2, TRIO, TRIP12,
TWF1, UBA2, UBE2E1, UBE3C, UBFD1, UBP1, UBR5, UGGT1, URI1, USO1, VANGL1, VCL, WDR35, WWC2, XPO1, XPOT, XRCC5, YAP1, YBX1, YES1, ZC3H11A, ZDHHC20, ZFP91, ZMYM4, ZNF664
